Gene set: ZNF416 human tf ARCHS4 coexpression
Species: Homo sapiens
Database: Enrichr library ARCHS4 TFs Coexp
Set type: genes whose expression correlates most with the named gene across public RNA-seq samples
Resource: http://amp.pharm.mssm.edu/archs4

Genes (299):
ABHD15, AC004824.1, AC004824.2, AC005307.3, AC006994.1, AC009963.3, AC092106.1, AC107081.1, AC125232.1, ACCSL, ACTL8, ADAM1A, ADM, AKAP8, ANAPC1, AP000797.2, ARB2BP, ARL4D, ARMH3, ARPIN-AP3S2, ASTL, ASXL2, ATF7IP, ATG16L1, BCKDHA,
BECN2, BLOC1S4, BMF, BMP15, BNIP3P25, BTF3L4P1, BYSL, C11orf40, C8orf44-SGK3, CACNA1B, CARD8, CCNT2, CEP85L, CIAO1, CLASP1, CLCP1, CLDN14, CLP1, CMTM1, CNTNAP3P1, CNTNAP3P5, COQ3, COX6B1P3, CSNK1G1, CTB-25J19.1,
CTD-2545M3.6, CYP26A1, DAP3P1, DCAF5, DDX11L5, DDX49, DISC1, DNTT, DPPA2, DPPA3, DPPA3P2, DUSP8P5, DUXA, DUXB, EIF4A1P11, EIF4A1P12, EIF5A2P1, ENPP7P2, EPHB6, EZHIP, FAM86MP, FNBP4, FOXR1, FRG2DP, FYTTD1P1,
GAS2L1P2, GDF9, GDI2P2, GEMIN5, GLCE, GPR150, GRWD1, GSTA4, GSTA9P, H1-8, HIRIP3, HMGN4, HNRNPCL1, HNRNPCL2, HNRNPCL3, HNRNPDL, IFT70B, IKZF5, IL3RA, KAZN, KCNQ3, KHDC1P1, KHDC3L, KIAA1755, KLF17,
KLHL11, KLHL13, LATS1, LINC00431, LIPJ, LRRC63, LTB4R, LUZP6, LYG1, MAD2L2, MAP10, MBD3L2, MED21, MFN1, MKLN1, MKRN6P, MLLT10P1, MLLT10P2, MRM2, MSH6, MTCO1P18, NAA11, NACAP7, NCOA5, NFIB,
NFIL3, NLRP13, NLRP4, NLRP5, NLRP9, NOL4L, NONO, NPIPB1P, NUP50, NUS1P2, NUTF2P6, OOEP, OOSP2, OR1R1, PABPN1L, PADI6, PAIP1P1, PAPSS1, PARN, PCGF6, PGAM1, PGBD4P1, PHB1P19, PIGY, PLK5,
PLXNA2, PMFBP1, POGK, POMK, PPIL1, PPIP5K2, PPP1R17, PPP1R3D, PPP3CC, PPRC1, PRAMEF12, PRAMEF15, PRAMEF17, PRAMEF18, PRAMEF19, PRAMEF20, PRAMEF22, PRAMEF25, PRAMEF26, PRAMEF27, PRAMEF4, PRAMEF5, PRAMEF6, PRIM2, PRIMPOL,
PROSER1, PRSS48, RAB1A, RAB2A, RARS2, RASA2, RBM12, RBM4, RBM48, REC114, RFTN1P1, RFX8, RNF103, RP11-1074O12.1, RP11-107K17.2, RP11-111F5.2, RP11-151H2.3, RP11-153M7.1, RP11-262H14.5, RP11-432M8.17, RP11-550I24.3, RP11-554D14.4, RP11-577H5.5, RP11-598P20.3, RP11-686G8.1,
RP11-835E18.4, RP11-88I21.1, RP11-93M12.1, RP4-800G7.3, RP5-1147A1.1, RPH3AL, RPL12P28, RPL36AP41, RPL4P6, RPS3AP40, RPS4XP9, RWDD4, SATB1, SEC24A, SETP11, SFXN2, SGSM1, SLC17A6, SLC38A8, SLC6A5, SMAD7, SNAI1P1, SNRNP200, SNX17, SOCS5P4,
SOX15, SRGAP2C, ST13P3, ST20, ST8SIA2, SURF2, TAS1R1, TAS2R4, TBC1D31, TBCCD1, TFPT, THUMPD2, TMEM183A, TMEM218, TPRX1, TPRX2, TPRXL, TRBV15, TTC27, TUBB7P, TUBB8B, TUBB8P10, TUBB8P7, TUBB8P9, TUBBP5,
TULP3, UBA2, UCK2, UIMC1, ULK4P1, ULK4P2, ULK4P3, UNC93B6, VDAC2, WASHC2C, WBP1L, WDR19, YY1AP1, ZAR1, ZIM3, ZKSCAN4, ZNF101P2, ZNF140, ZNF155, ZNF180, ZNF239, ZNF257, ZNF280A, ZNF346, ZNF404,
ZNF408, ZNF462, ZNF560, ZNF586, ZNF606, ZNF615, ZNF668, ZNF679, ZNF689, ZNF723, ZNF726, ZNF735, ZNF79, ZNF80, ZNF805, ZP1, ZP2, ZP3, ZP4, ZPBP2, ZRANB1, ZSCAN16, ZSCAN4, ZSCAN5B
